# MP:0009429 decreased embryo weight

Organism: Mus musculus
Source: Enrichr library MGI Mammalian Phenotype 2017
Set type: genes associated with a phenotype

Genes (18):
Braf, Dlg1, Egfr, Ehmt1, Erf, Fancl, Hdac8, Hells, Hs3st1, Lin28a, Mark2, Pex2, Picalm, Plag1, Raf1, Scrib, Syna, Xbp1
